Organism: Homo sapiens
Source: Harmonizome dataset DisGeNET Gene-Disease Associations
Set type: disease
Association: gene-disease associations curated from genetic association studies
Measurement: genetic association by data aggregation from genome-wide association and other genetic association studies

Genes (13):
- ABL1 (ABL proto-oncogene 1, non-receptor tyrosine kinase)
- BCL6 (BCL6 transcription repressor)
- BCR (BCR activator of RhoGEF and GTPase)
- CCR7 (C-C motif chemokine receptor 7)
- CLEC4D (C-type lectin domain family 4 member D)
- FCER2 (Fc epsilon receptor II)
- FGFR1 (fibroblast growth factor receptor 1)
- FH (fumarate hydratase)
- HLA-DRB1 (major histocompatibility complex, class II, DR beta 1)
- IFNGR1 (interferon gamma receptor 1)
- IL2 (interleukin 2)
- MME (membrane metalloendopeptidase)
- RNF168 (ring finger protein 168)

Gene set: Generalized Enlarged Lymph Nodes
Link: https://www.disgenet.org/browser/0/1/0/C0476486
